MP_ABNORMAL_TOOTH_ATTRITION
Mus musculus, MSigDB 2026.2.Mm, Mammalian Phenotype Ontology

change in the physiologic wearing away of tooth structure as a result of abnormal tooth-to-tooth contact, as in mastication, occurring only on the occlusal, incisal, and proximal surfaces

Exact source: MP:0030459

Members (7):
- Ambn (ameloblastin)
- Enam (enamelin)
- Mast4 (microtubule associated serine/threonine kinase family member 4)
- Nectin1 (nectin cell adhesion molecule 1)
- Pax9 (paired box 9)
- Ssu2 (ssu-2 homolog)
- Tgfb1 (transforming growth factor, beta 1)
